Organism: Homo sapiens
Source: KEA3, mentha library
Content: binding partners from mentha

Interacting proteins (6):
CCR4, CXCR4, GIT1, GRK2, HSPB1, SMURF1

Kinase: GRK3 (G protein-coupled receptor kinase 3)
